# Metabolism Of Nucleotides R-HSA-15869

Organism: Homo sapiens
Source: Enrichr library Reactome 2022
Set type: genes taking part in a curated pathway
Resource: https://reactome.org/download-data

Genes (95):
ACOD1, ADA, ADK, ADPRM, ADSL, ADSS1, ADSS2, AGXT2, AK1, AK2, AK4, AK5, AK6, AK7, AK8, AK9, AMPD1, AMPD2, AMPD3, APRT, ATIC, CDA, CMPK1, COASY, CTPS1,
CTPS2, DCK, DCTD, DCTPP1, DGUOK, DHODH, DNPH1, DPYD, DPYS, DTYMK, DUT, ENTPD1, ENTPD2, ENTPD3, ENTPD4, ENTPD5, ENTPD6, ENTPD7, ENTPD8, GART, GDA, GLRX, GMPR, GMPR2, GMPS,
GSR, GUK1, HPRT1, IMPDH2, ITPA, MAPDA, NME2, NME3, NME4, NT5C, NT5C1A, NT5C1B-RDH14, NT5C2, NT5C3A, NT5E, NT5M, NUDT1, NUDT13, NUDT15, NUDT16, NUDT18, NUDT5, NUDT9, PAICS, PFAS,
PPY, PUDP, RRM1, RRM2, RRM2B, SAMHD1, SCO2, TK1, TK2, TXN2, TXNRD1, TYMS, UCK1, UCK2, UCKL1, UMPS, UPB1, UPP1, UPP2, XDH
